Organism: Mus musculus
Source: Enrichr library Allen Brain Atlas 10x scRNA 2021
Set type: marker genes of a cell type
Resource: https://portal.brain-map.org/

Up-regulated or higher (19):
- Acvr2a (activin receptor IIA)
- Tmed7 (transmembrane p24 trafficking protein 7)
- Zfp697 (zinc finger protein 697)
- Gm30382 (predicted gene, 30382)
- Desi2 (desumoylating isopeptidase 2)
- Rogdi (rogdi homolog)
- Bcl7a (B cell CLL/lymphoma 7A)
- Chst9 (carbohydrate sulfotransferase 9)
- Xist (inactive X specific transcripts)
- Trps1 (transcriptional repressor GATA binding 1)
- Bcl9 (B cell CLL/lymphoma 9)
- Dennd4c (DENN domain containing 4C)
- Phactr2 (phosphatase and actin regulator 2)
- Map3k5 (mitogen-activated protein kinase kinase kinase 5)
- Hap1 (huntingtin-associated protein 1)
- Nexmif (neurite extension and migration factor)
- Fign (fidgetin)
- Tshz1 (teashirt zinc finger family member 1)
- Hrk (harakiri, BCL2 interacting protein (contains only BH3 domain))

Down-regulated or lower (19):
Atp5f1e, Zfp385b, Ephx4, Dscaml1, Frmpd4, Ddx3y, Tspan5, Mpped1, Cd47, Slc24a2, Ncs1, Snca, Stx1b, Fam193a, Rpl12, Rsbn1, Hcn1, Cntn4, Gabarap

Gene set: Mouse 158 L2/3 IT ENTl
